GO term: phosphatidylinositol-3-phosphate binding
Species: Bos taurus
Database: Gene Ontology annotations
Description: Binding to phosphatidylinositol-3-phosphate, a derivative of phosphatidylinositol in which the inositol ring is phosphorylated at the 3' position.
Identifier: GO:0032266
Synonyms: phosphatidylinositol 3-phosphate binding; PtdIns-3-P binding
Parent terms: is a phosphatidylinositol phosphate binding
Aspect: molecular function
Evidence codes: IBA biological aspect of ancestor; IEA electronic annotation; ISS sequence or structural similarity

Genes annotated directly (11):
- SNX27 (sorting nexin 27): enables, IEA; ISS
- SNX20 (sorting nexin 20): enables, ISS; IEA
- SNX4 (sorting nexin 4): enables, ISS; IBA
- RUBCNL (rubicon like autophagy enhancer): enables, ISS
- PLA2G4A (phospholipase A2 group IVA): enables, ISS
- RUFY4 (RUN and FYVE domain containing 4): enables, IBA; IEA
- SNX3 (sorting nexin 3): enables, ISS; IBA
- PLEKHA4 (pleckstrin homology domain containing A4): enables, IBA; IEA
- ATG2A (autophagy related 2A): enables, IBA
- ZFYVE26 (zinc finger FYVE-type containing 26): enables, IEA; ISS
- ZFYVE1 (zinc finger FYVE-type containing 1): enables, IBA

Genes annotated directly: enables, IEA (18):
DENND1A, JPH2, LANCL2, PHLDA3, PLCZ1, PLEK2, PLEKHA5, RS1, SNX13, SNX21, TECPR1, VPS13B, VPS36, WDR45, WDR45B, WIPI2, ZFYVE19, ZFYVE28
